Organism: Homo sapiens
Source: Rat Genome Database disease ontology annotations
Evidence codes: IAGP association of genotype and phenotype

Genes annotated directly (1):
- IFT43 (intraflagellar transport 43): IAGP from OMIM; IAGP from ClinVar PMID:16199547; IAGP from ClinVar PMID:25741868

Disease: retinitis pigmentosa 81
A retinitis pigmentosa that has material basis in homozygous mutation in the IFT43 gene on chromosome 14q24.
Identifier: DOID:0080292
Synonyms: RP81
Parent terms: is a autosomal recessive disease; is a retinitis pigmentosa
